Disease: Minimal pigment oculocutaneous albinism type 1
Species: Homo sapiens
Database: Orphanet rare diseases and associated genes
Description: An extremely rare form of Oculocutaneous albinism type 1 with minimal pigment present, characterized by blond hair (white at birth), variable iris transillumination (blue irides at birth followed by minimal development of pigment during the first decade of life), visual acuity ranging from 20/80-20/200 and white skin, with or without skin nevi.
Identifier: ORPHA:352734
Parent terms: is a Oculocutaneous albinism type 1

Associated genes (1):
- TYR (tyrosinase): disease-causing germline mutation(s) (loss of function), PMID:20301345
